# mitochondrial crista

Organism: Schizosaccharomyces pombe
Source: Gene Ontology annotations
Aspect: cellular component
Evidence codes: ISO sequence orthology

Any of the inward folds of the mitochondrial inner membrane. Their number, extent, and shape differ in mitochondria from different tissues and organisms. They appear to be devices for increasing the surface area of the mitochondrial inner membrane, where the enzymes of electron transport and oxidative phosphorylation are found. Their shape can vary with the respiratory state of the mitochondria.

Genes annotated directly (1):
- msp1 (dynamin family GTPase Msp1): is active in, ISO

Identifier: GO:0030061
Synonyms: mitochondrial cristae
Parent terms: is a cellular anatomical structure; part of mitochondrial inner membrane
